GO term: positive regulation of chaperone-mediated protein complex assembly
Species: Homo sapiens
Database: Gene Ontology annotations
Description: Any process that increases the frequency, rate, or extent of chaperone-mediated protein complex assembly. Chaperone-mediated protein complex assembly is the aggregation, arrangement and bonding together of a set of components to form a protein complex, mediated by chaperone molecules that do not form part of the finished complex.
Identifier: GO:0090035
Parent terms: is a positive regulation of protein-containing complex assembly; is a regulation of chaperone-mediated protein complex assembly
Regulates: positively regulates chaperone-mediated protein complex assembly
Aspect: biological process
Evidence codes: IDA direct assay

Genes annotated directly (1):
- STUB1 (STIP1 homology and U-box containing protein 1): involved in, IDA PMID:16831871
